Organism: Homo sapiens
Source: GTRD 20.06 (part 1 of 4)
Method: at least one ChIP-seq meta-cluster of the factor in the promoter, -1000 to +100 bp from the transcription start site

Bound genes (9553):
CD5, UBL4A, HMGN3, ZKSCAN1, C15orf40, EIF4A1, MYBBP1A, RN7SL505P, HDAC11, GPI, ASPHD2, MAP2K1, ENSG00000214178, ISG20, ENSG00000273184, NCOA6, MKNK2, AL034376.2, NRSN2, IGF2R, LOC101927896, IGLVIV-65, RN7SKP226, RELA, AC121338.1,
CRACR2B, CREB3L1, ACKR2, DPY19L4, LINC02891, HMGN4, PRCD, AURKC, IL21R, ZNF641, CR1L, THUMPD1, USP25, TSPAN4, IGLV3-7, ZMAT2, RNGTT, POLR3GL, ENSG00000254929, CGN, MBLAC1, ZSCAN5A, LINC-PINT, ENSG00000275361, JAK2,
EEF1A1, FCER1G, OSGIN1, TM7SF3, RBPJ, HMCN1, HNRNPM, ST7-AS2, AC068726.1, PLA2G15, ZNF789, TATDN2, BBC3, LOC105370103, AC022098.4, RTBDN-AS1, BMS1, CCNP, OGG1, ENSG00000237499, ENSG00000239985, TSACC, BMS1P4-AGAP5, ZBTB35, ACBD4,
ARHGAP4, TIPARP, OR51E1, ENSG00000280318, ECM2, ENSG00000236591, DECR2, ANKHD1, LINC03009, SLPI, ARFGEF2, DYNLT1, PTGES3, SELENOS, ENSG00000215154, TBC1D19, DELE1, RARS1, FBXW8, DEUP1, AC012555.2, RPS29, GRSF1, AL592166.1, XRCC2,
AC126175.2, ENSG00000261084, CGGBP1, RNU4ATAC, HLA-F, CCSER2, GET3, ENSG00000279455, SP2, ZCCHC9, ALPL, TCEAL4, METTL16, MXD4, RBM33, PHIP, HEBP2, ENSG00000279362, RASIP1, DDX39B, MUS81, ATP2A3, CDKL3, IQGAP1, AC084781.1,
ENSG00000272068, GBE1, ENSG00000281311, TLK1, BMP7, AARS2, IGDCC4, GPT2, ZNF70, POLE, TOX2, KLHL22, FBXO2, ADAT2, ZCCHC4, VASP, DENR, AC074389.3, RPP40, CCDC27, XPO6, TSNAX-DISC1, ENSG00000264920, ADCY9, E2F2,
PIGC, ENSG00000279019, DOT1L, CTDSP1, CPSF3, UBOX5, CHCHD3, ENSG00000260851, OR51A2, PLCG1-AS1, PDXDC2P-NPIPB14P, IDH1-AS1, MINCR, ZNF574, ENSG00000270764, WAC, SEC31B, SRGN, TMEM190, ANKRD13C, SYNGR4, ENSG00000271335, YEATS2, MITD1, LINC02552,
ENSG00000274922, TMEM101, EPHB3, TMEM60, ENSG00000234062, MPZL1, LINC01363, METTL9, SNX3, ADHFE1, ZFP64, AC012073.1, CD151, AL139280.1, ARL6IP4, SLC17A9, PASK, NFKBIB, PNPLA1, TSLIG1, TSPAN31, DNAAF3, RPS27L, HPRT1, KLHL33,
NANP, ENSG00000231937, MRPL30, ENSG00000202360, ANLN, BCAN-AS2, RPS4X, C1orf226, XKR8, TBC1D24, AC099482.1, TMEM269, SNX8, PLCD3, ENSG00000260000, CHST15, RYR2, UXS1, AC074029.3, BBS7-DT, PPIL6, AP4E1, PRSS56, FOXK2, ST6GAL1,
TGFB1I1, SEL1L, ENSG00000224321, AC092068.1, DSG2, PPP1R14A, TRIM23, DHRS13, TRMT13, SSR2, LYPLA1, GON4L, RPAP1, GAS2L3, SHC1, ABCF1, ACLY, AC015802.4, SCARNA16, PDE7B-AS1, BLOC1S1, FAM20B, PNKP, AC068790.7, AC008825.1,
ABAT, ABCB8, MRPL37, JMJD1C, ABRAXAS2, FAM174C, PIGS, GPR160, LINC02981, MAD2L1BP, MCM8-AS1, HSPD1, YJU2B, ENSG00000228620, ZNF322, AC080129.1, AC096920.1, MARK4, F8, SH3RF1, FAN1, SAE1, TRBV8-1, RPL41, SPMIP3,
NAP1L1, AK2, TPI1P2, PABPC4L, TRAM2, IGLV1-47, AC008572.1, CPT1C, BRSK1, RPL30, DDHD1-DT, ENSG00000255471, NFU1, DNAAF4-CCPG1, ZNF181, ABCB10, MYL5, NSUN4, AGPAT1, UGP2, POLR2K, MAP1LC3B2, PPARA, TYW1, GCAT,
CTDSP2, TTF1, C1orf220, HLA-DRA, ABLIM1, PSMD4, DENND2B, PMFBP1, PRKAG2, TCEA2, NME2, NEK6, PRB2, ARHGAP6, AL138689.1, C19orf73, SMYD4, SF3A3, CHRAC1, AC008687.3, MOCOS, AC127496.5, LINC02090, ENSG00000271629, FANCD2,
HOXA4, HAUS7, CYP4F12, AC051619.6, EFNB1, CDC25C, AC132872.1, CWC25, AL023806.1, SRPK1, FGF11, ZER1, ENSG00000233665, SLC34A1, CDC20, TRIM4, DCUN1D3, AC002480.2, AF129408.1, ENSG00000245910, AL359711.2, RPL22L1, FBXO21, CYP2W1, TRBV24-1,
AC009403.2, ENSG00000224467, POLN, AP003385.3, PPM1B, CNPY4, ENSG00000159216, WDR11, LINC02363, HYCC1, YAP1-DT, TFG, ADAT1, PNPLA4, GLS, ANKRD13D, NKIRAS1, AP3D1, PYCR1, VARS2, RPS29P10, ENSG00000247735, ODAD1, AKT1S1, CDC7,
INTS12, ZHX3, EPS8L2, BRI3BP, ENSG00000273297, DUS2, B9D2, SLC25A20, PEF1, CEP170, AC005736.2, CASP2, ENSG00000272282, COTL1, FBXW5, KDM5A, COQ7, PSMB2, ATOX1, PPID, HASPIN, TCP11, POLR2E, EPRS1, LTB4R2,
ENSG00000238164, MTHFSD, AL139424.1, NICN1, MAPK3, CENPU, TMEM51-AS1, SLC19A2, METTL23, ENSG00000248397, FNDC5, MIR6860, RPL9, RIT1, POLH, YTHDF1, AC024575.1, TUBAP11, GSR, CSK, CEP85, TMEM219, OXNAD1, PLCXD1, TNNT1,
ENSG00000280178, MMP17, GFOD1, LYPLA2, MIR5571, ENSG00000280440, CCDC138, ATN1, RN7SL381P, AP2B1, TMEM63B, CNGA1, DOCK7, LINC02749, KMT2D, AL020996.3, ENSG00000178734, RCN3, AC078850.2, RINL, STXBP2, ENSG00000233672, MYL12B, CHP2, FARP1-AS1,
CUBNP3, RNU4-84P, EIF4A3, SPPL3, RPL22, NOP10, ENSG00000244619, WDPCP, CALR, RDH13, DPY30, CARD9, TP53BP1, SRPRB, SYNPO, AMH, GALNT15, ENSG00000259595, BTN3A2, PPIG, URAHP, ATP5IF1, SETX, INPP5D, RCC2-AS1,
MEF2A, LOC105375070, AD001527.1, LY6E, MRFAP1L2, PRDX1, TBX3, H3P33, ENSG00000231747, PLPP1, ALDH2, GTF2I, ZW10, HYMAI, TMEM109, NKAPD1, CRK, FGF18, CHILL1, ENSG00000253567, KBTBD7, CCDC188, ZC3H7A, ARSG, NRCAM,
DPH1, ENSG00000279605, CCNT1, TRPM6, CSRNP1, BBS2, CBX5, ABCC10, TEX2, CIAO3, LOC124900193, BCKDK, NUB1, RNU6-786P, FBXO31, ZFC3H1, MBOAT2, NTHL1, WDR26, ENSG00000259700, CMC2, PPP2R1A, LINC02613, ENSG00000267432, ENSG00000273189,
RPS26, MDH1B, TBXA2R, CCDC50, RYR3, TCF25, PALM, KIAA0319L, PDF, UBE2Q2, ARNT, EVL, TTC41P, QTGAL, INPPL1, KRT16, ENSG00000261427, ARSB, RN7SL197P, PDK2, CSF2RA, SH3KBP1, AL365258.1, PRDM11, ASB1,
RNF113A, HSPA12A, COPZ2, ICE2, RNU6-1281P, AC013565.3, ENSG00000231210, UXT-AS1, CKLF-CMTM1, ENSG00000281760, LIMD2, MIR649, PAICS, DENND1A, CIDEB, AASDHPPT, KNOP1, SNORD48, FOXD2, CASD1, MDN1, ENSG00000279887, HCP5, CERT1, COMMD6,
CUL4A, TRABD, AP2M1, ENSG00000231840, ARMC2, CD22, LINC01895, B3GALT4, XRCC5, AC108002.1, RPS15, ABCA2, MIGA2, NKIRAS2, EXOC7, MAP1A, ENSG00000249996, GANC, FOXO4, PGBD2, SLC22A2, STXBP4, LOC101926907, BCAR3, AP001062.2,
LINC01623, LOC283038, LOC124904963, ANKLE1, MAP3K6, FAM193A, AC040914.1, PRPSAP2, MEGF10, TARDBP, NR1H3, LINC02985, ENSG00000246095, ENSG00000246560, RFX2, IL31RA, ENSG00000267475, TRBV7-9, FCER2, MIR933, PSMF1, MYEOV, CXXC5, PPP1R14B-AS1, MGAT4B,
SMPD2, SLC4A1AP, AC005332.4, HERC4, ENSG00000230138, TMX4, AC011509.1, SLC66A1, TLNRD1, AC090912.1, ENSG00000273154, ENSG00000231369, CREBZF, CTPS1, ENSG00000228175, CNOT10, RNFT1-DT, DDA1, BMS1P4, ARPC4-TTLL3, SNORD116-14, ABI3, AC009229.2, WDR1, ENSG00000215006,
PCMT1, AXL, TMEM218, QNG1, ENSG00000224358, PMPCA, AL023881.1, KIF1B, PIGV, TEC, ICAM3, ATMIN, CHST10, PARG, BMX, DGAT2, FBXL19, FAM89A, ZBTB41, ENSG00000271664, POLR3B, AKTIP, C15orf61, LOC105375483, CLSTN1,
PTGFRN, NUP50, LINC02026, CYREN, MEIS3, GBP1, U2SURP-AS1, ENSG00000205794, AVPI1, ASNSD1, CAMTA2, C2CD2, ENSG00000234142, RNU6ATAC18P, ENSG00000259687, SNX16, MIR4734, AL133353.1, TRAPPC2, CCT3, ENSG00000266036, WDR24, AC135050.5, RHOQ, EIF5B,
BOLL, AC108134.2, PLEKHM3, CYTH2, SNORD104, MIR4289, SPNS1, BAG6, ARRDC3-AS1, ETV1, LILRB3, FIBCD1, ENSG00000223986, UCK1, MIR153-1, SH3BP5L, PLEKHJ1, ENSG00000262703, ENSG00000240535, LOC101060021, PPP1R14B, TOB1, GTF2IRD2, FNDC11, SMUG1,
MAFG, LGI4, KHK, ENSG00000269403, ENSG00000245281, TNFRSF10B-AS1, NDUFAF5, CACNB3, HMBOX1, HIPK1-AS1, VCAM1, SNRPD3, RBM6, CCDC90B, PLIN3, ATG4C, LINC02648, RN7SL160P, MORC3, AC020978.5, ENSG00000233871, AAMP, STARD4-AS1, SLC12A9, THBS3-AS1,
NES, ATXN7L1, SACK1A, KLHL12, RNF216P1, PIK3C2A, FLI1, CUX1, ENSG00000231549, COG1, PPP4R3B-DT, DNPH1, RAB4B, ENSG00000198211, ENSG00000236643, C6orf120, GSN-AS1, AC097358.2, TMEM175, NUP98, S100A13, RNY1, KPNA6, AC022364.1, TRAF3,
TDP2, PABPC1L, SPON2, RPL9P10, LGALS3BP, ENSG00000223485, RN7SKP96, SH3BP5-AS1, F11R, AL121985.1, CDIN1, ALDOC, DIAPH1, LMNA, CARS2, NAXE, MTDH, RPRD1A, PIP5KL1, MAGEA10, LILRA2, DCLRE1B, DDAH2, PDCL2P2, DHCR24,
ARL6IP1, RN7SL352P, RPL31P33, S100A1, LHFPL4, RNF115, RIPOR1, LEO1, LOC105377043, ENSG00000235790, ENSG00000270512, KIAA1586, AC074050.2, VMAC, ASAP3, MTBP, ALYREF, GATD1-DT, ZNRF1, RN7SL464P, AKR1D1, ENSG00000273269, QTRT1, DALRD3, EPM2A-DT,
GS1-279B7.1, ENSG00000237929, PIK3R1, MTOR, ZMAT3, ENSG00000260007, FGD5, ZNF337-AS1, RNASE4, FERMT3, ENSG00000271275, TAF11, JPT1, ADD3, MYBL2, EHHADH, SMARCD3, GPRC5A, NGEF, RNU5E-4P, TUBB4A, TOP1MT, MBD6, PGGT1B, CORO1C,
SETD9, DDHD1, RNU6-1141P, GPCPD1, NELFCD, RAD9A, DCUN1D4, CNOT11, C2CD2L, WDR76, PRKCD, EXOC8, NCR3LG1, RAB3A, ENSG00000206549, DNMT1, CCDC88A, HIPK3, ENSG00000262560, AADAT, LINC01629, CD37, TXLNA, DBR1, SKIL,
AL031733.2, SMURF1, AC011815.1, AURKAIP1, AL049835.1, ATP5MF-PTCD1, ENSG00000232951, SCARNA17, PDE2A, LAMTOR5-AS1, CEP83, ZNF423, JKAMP, EXTL3, ENSG00000247317, KDM7A, AKT1, RBM12B-DT, MPDU1-AS1, ENSG00000254198, VPS33A, RNU7-1, SNRNP70, AC011500.3, SERF2,
ENSG00000231480, SEPHS2, SLC30A10, LOC100131785, RCSD1, OSGEPL1, VEPH1, PPT2, TCERG1, MT-CO1, AP003392.4, AKT2, ZNF341-AS1, GCSH, NIPAL3, ARHGAP45, CD2AP, MT2A, TXNDC9, CHEK2, LOC124909496, ELP2, ENSG00000268744, TCEANC2, TNFRSF25,
PRDX3, RNU6-1037P, MARCO, EVA1CP5, EIF4E, SIVA1, ZNF319, PPFIBP1, NPHS1, DNAJC19, SSUH2, CCDC3, PRKAR1A, NDUFS7, MRPL12, COPS7B, AC011933.4, DLX6, PUF60, ENSG00000263154, ISY1-RAB43, COQ8A, STK38L, LINC01485, MKI67,
CDK2AP2, SVIL, ZBTB17, ENSG00000206828, NR2F2, SIAH2, ATP2A1, FBXL8, SERPINB6, FSTL5, AC013726.1, CCNY, AGAP2-AS1, PJVK, BIRC6, ACTG1, LPAR2, TRIO, AL121992.2, AC109597.2, SLC45A3, PRKACB, ENSG00000250666, NTMT1, MAPK8IP1,
AP1G1, ENSG00000237892, LONP2, MICOS10-DT, RNF111, WDR12, PLA2G4A, ENSG00000233806, SERPINI1, SLC22A13, MRPL27, GNAO1-DT, PROCA1, ENSG00000198106, RNU6-1209P, ATP13A4, PI16, KLC1, AP001432.1, SETD6, MIR17HG, LINC00861, ENSG00000278400, MED17, MVD,
DCAF11, LRRIQ1, SMNDC1, AP4M1, TMEM200B, AL583722.1, TMEM116, RGL1, PC, ENSG00000263917, IRF3, PTK6, PECAM1, ZNF20, IGHV3-53, ADCY7, AL160408.2, ZBTB37, MRPL15, RBM39, SLC26A3, GPRC5D-AS1, LIN54, DNAJB1, NECAP1,
GALC, ZNF805, ADM, ZNF561-AS1, ELP1, SNRNP27, CFAP418, RNY4, COPS5, RNF168, MTERF3, AC009163.7, GRIK1-AS3, LRRC32, KLF4, ALKBH7, MIDN, MAPRE3, GSTP1, ASB8, ERBIN, TRAF1, AK1, TIPIN, NUP93,
ACAP3, MGAT1, LITAF, CIMIP5, BRCC3, PHYHIP, AC026765.2, ACCS, ATP7A, ENSG00000267261, NOL4L, FIS1, NCLN, ENSG00000225969, LETMD1, RN7SL679P, GNE, MYLK3, MGRN1, ENSG00000232121, ENSG00000250564, ENSG00000259265, SDC2, CEP290, YPEL5,
LINC00501, ZNF862, RABGAP1L, GPATCH1, MIR4645, MAP3K12, SSU72, EME1, B4GALNT4, UCKL1, PLS1, PIN1, MAN2A1, H2AZ2-DT, USB1, EBAG9, CDC42SE1, TRIM41, ARID1A, HLA-F-AS1, AL161785.3, PRKCB, ENSG00000260498, RFX1, AC093503.1,
PACSIN1, TXNRD2, KDM7A-DT, COL19A1, SAR1B, GNG7, SMG6, RIN3, FANCG, LAMTOR2, AC019131.1, CDK9, FBXO17, MIR1227, SDHAP4, COX4I1, DIMT1, DGCR5-1, UROD, ART5, DLST, ST3GAL5, AC103724.3, PGBD1, ENSG00000235549,
RGS2, KIF20B, SPATC1L, CDKN3, MAMDC4, SRPK2, SHOX2, MAP2K3, MICALL2, GAMT, LPL, MDH1, SVBP, METTL18, PSCA, ARL6IP5, TFB1M, MIR548AW, CRX, GALNT11, ENSG00000226427, PBK, LINC00921, AC079313.2, KCNAB1,
ENSG00000253874, HMGB3, AC112907.3, ENSG00000251484, LOC124901221, GALK2, ENSG00000259316, AC117430.1, UNC93B1, ABCA7, PAX3, LOC124904154, GHET1, LMO7, CREBL2, FAF2, CARHSP1, CACYBP, MPND, HRAS, PRPH, LOC100128079, IDUA, HABP4, AL355802.3,
IFFO2, VCF1, LZIC, LINC02953, RAB22A, RNF216, MAN1C1, MTMR14, MATN3, PSMD14-DT, PHYH, TEX14, ABHD5, ADAMTSL5, PRRT4, DMTN, DBP, ID2, ERG, LRP3, KLHL36, ATP5MC1, ENSG00000278144, MIR100HG, FBXL14,
USP6NL, MIR4530, TBXAS1, ZFP14, RGS5, DNAJC1, RMDN1, FP565171.1, KLHL27, CYP4A44P, RIBC2, ENSG00000273721, TUBA1C, ARHGAP18, AP001020.2, ENSG00000234690, MSMO1, TDRD7, ENSG00000238279, LRRC40, PLK4, ATP5F1E, RDM1P5, GOT1-DT, TMEM9,
ENSG00000229201, GTPBP4, IFITM1, MIR5091, LST1, GNGT2, TSHZ1, CASTOR3P, BMI1, HROB, ASF1A, ZSCAN23, PXMP2, BRD3, FOLR2, IFT122, ENSG00000255508, CLN8, ENSG00000250576, SOCS6, TASP1, C12orf57, ENSG00000279996, PFAS, NAT1,
ENSG00000213964, PIEZO1, ZDHHC6, ENSG00000272884, TENT4B, NOSIP, PI4KA, ENSG00000179420, CDH1, CYGB, ENSG00000279369, LOC124900530, EED, RUSC1, KXD1, AC087362.1, PPP1R3D, NUP214, MAST1, ATP1B1, HSD17B14, ARL2, CYP2R1, GPRC5C, ZNF570,
CORO7-PAM16, AC004023.1, ZNF532, DSTN, ARSD, CLIC1, PEBP1, BMERB1, AC092143.2, CDH24, TSR1, ZNF670, AC079305.1, ANXA13, CRELD1, AMHR2, CS, CACNA1F, CD96, UBE2I-AS1, STK32C, ACAA1, TMUB2, ENSG00000233509, ENSG00000262587,
TRAPPC3, ABCG2, ENSG00000253669, DAGLB, ENSG00000280530, ENSG00000186448, AC103952.1, HYI, FRMD8, ENSG00000230084, NT5C1A, COX7A2, CCDC102A, ZNF783, SEC63, AC006538.3, H3-3B, REG4, TMEM205, SEC22B, ERGIC1, CCDC81, ELMOD2, VPS37B, IFI16,
KANK2, RPUSD4, LINC00613, AGBL5, STAM-DT, GFI1B, TMEM14B-DT, PNO1, DDIT4-AS1, MPPE1P2, B3GALT2, PRKCSH, RIPOR3-AS1, URB1, DNAJC4, TBC1D8, ENSG00000270313, ENSG00000272192, ARTN, ENSG00000256482, MTIF2, RNF213, ZCCHC8, RPL7AP20, ANXA4,
AL117341.1, ANAPC15, ARHGDIA, RAB26, MIR3135A, SEC14L3, PITPNC1, E2F3, CASP8AP2, ENSG00000225463, UBE2Q2P13, ZEB1, DGKZ, CEACAM19, AC139530.1, MTF1, PKN1, SPATA3-AS1, SAMD7, TRAF5, MSH2, PARD6A, ENSG00000218027, ZNF818P, ENSG00000270344,
LTBP2, MYO9B, PHC2, TMEM102, SBNO1, ALKBH2, KLHDC10, CDC37, RNF138, DACT3-AS1, LOC105374042, PREX1, SLC20A1, BLMH, Z94721.1, TNFAIP8, ALDH4A1, DGKD, APOC2, TMEM238, TIGD2, PIGN, ZNF221, PPP3CB, CEP43,
ITGB1-DT, SLC26A10P, MRPS28, TGM2, MIR638, MOB3A, PRSS16, PBX3, ENSG00000277035, BCL7C, DKKL1, ADI1, ADRM1, CIDECP1, EZH2, CFD, ENSG00000229497, ENSG00000224032, ARHGEF28, PCLAF, RNF133, HGFAC, SH2D6, ZFP69, DARS1,
NPL, KMT2A, SCRN2, AC016877.3, ARID3A, PGAP2, ZFX, CKMT2, ANKRD28, ROBO1, ARPC1A, PSMD12, HELLS, DDX20, SINHCAF, PPP2R5C, ENGASE, SCN8A, ENSG00000243961, VPS53, STK25, MIR5588, HNRNPA2B1, PRPSAP1, BX284668.6,
PIGB, GPR176-DT, DHX16, DPP8, PPM1J, TRAPPC9, PACSIN3, LOC100130612, ENSG00000231739, ZNF271P, PPP1R10, ITFG1, ENSG00000254333, CSF1R, ENSG00000271959, DYNLT2, PCLO, HLA-DMB, DNAAF5, RELB, TMC6, FBXO27, LOC105377253, KLHDC1, PPM1K-DT,
PXN, SLC25A35, TMEM44, UEVLD, CTDP1, CUTALP, FOSB, PARN, ENSG00000171570, PHC1, SESTD1, CASS4, RNA5SP252, TXNL1, AL603832.1, PRKAA1, PDCD10, COA6, ZNF821, BCKDHB, BCL3, MDFIC, CCND1, LOC124900447, AC006441.1,
ABCG4, PIGP, SLC41A2, ENSG00000255139, ENSG00000259943, C3orf18, ENSG00000236216, PPP1R9A, LCN15, TTYH3, RNF166, PBX1, HMGCR, GEMIN6, WDR83, AC104461.1, ARHGEF40, CP, CYP27A1, SRSF4, RPL36, ENSG00000256347, NOL12, TLE6, ACVR2A,
MIR3189, RPL29P34, SSBP3, AC009097.1, LINC02181, RPS10P5, FBXO34, AL031600.2, GTPBP2, SESN2, C9orf50, ACYP2, RTN2, TUSC3, VAMP2, KAZALD1, ESD, RORA-AS1, CES2, ENSG00000279048, PLRG1, STX12, ENSG00000259569, MFAP3, ADGRE2,
BCRP2, WDR31, FCHSD2, ENSG00000260081, PPFIA4, CAST, PDLIM7, ENSG00000225906, CEP97, SDCCAG8, ZFP69B, SNRPGP18, SPACA3, ENSG00000233203, MIR3975, ZNF697, NMRAL1, AC020659.2, NINJ1, ENSG00000229143, LOC105377198, ENSG00000259319, STX1A, METTL22, CBX1,
ENSG00000233396, ETFBKMT, GPX2, C17orf100, LINC01426, MIR4638, SLC38A1, ENSG00000242162, MCRS1, MYLIP, SNX14, XXYLT1, FASTKD3, LOC124903031, IFT172, HDAC1, CC2D2B, DEF8, RPL10, HIRA, TNKS2-DT, MSI2, RNF122, CSTF3, NRDE2,
PDZPH1P, USP33, ZNF833P, MTHFD2L, USP49, AC091891.1, RHOD, D2HGDH, ENSG00000233626, NDUFC1, FOXA1, SYT7, ENSG00000267121, EPOR, ZNF713, BFSP1, FKBP8, ENSG00000274430, NCKAP5, MTFR1L, MRPL42, GTF2H4, SNORD118, IFT20, ALOX5,
RBPMS, OR10B1P, LINC01890, LINC01962, TBC1D17, ENSG00000197912, BICC1, PDLIM1, GNRH2, AC078778.1, ENSG00000278586, IWS1, CAND2, GNB2, ENSG00000227862, CADPS2, TINAGL1, INO80E, SF1, FASTKD5, IRAK4, LARP4B, ALG9, SRSF10, NLRX1,
ENSG00000271537, C2CD3, LDLRAP1, ENSG00000233098, ZMPSTE24, PSMG3, PLCL2, CBFA2T2, ATG4D, ANKRD18B, ENSG00000226543, RNU7-124P, AC104472.1, MRPS18A, PRAM1, ENSG00000230612, TMCO2, NEURL4, AC024084.1, AC009127.1, SAMMSON, OCSTAMP, ENSG00000269978, PRPF6, KRT19,
DROSHA, TRERF1, AP000943.1, NAE1, KCNIP2-AS1, ARHGEF15, LINC01391, PINK1-AS, DDX11-AS1, CEP78, EZR, CALHM5, FHOD1, SLC9B1, ENSG00000274647, JDP2, WSCD2, ENSG00000232979, WASL, XXYLT1-AS2, MTO1, GLIS2, CDH8-AS1, H2AC25, AC007671.1,
GNPTAB, ZBTB10, CLK2, RALYL, LIMK2, REEP6, TMEM91, EPHX2, DUSP12, UFD1, SLC17A7, FAM221B, ZNF518A, DCT, LNX2, PIEZO2, BRIX1, CNTF, TMSB4XP4, CSNK1G3, KIFBP, ENSG00000257488, GARNL3, NAPB, DPY19L1,
ENSG00000235663, TBC1D16, TAF1A, SSBP2, ILRUN, MUC6, AC010605.1, LINC01564, FBRSL1, MTRES1, MAF1, CCER2, PBLD, MGC27382, LRRC1, LCMT1, KMT5A, SLC39A5, DHPS, ANPEP, ZSWIM9, GSN, AC051649.1, SSX2IP, EXOC4,
ENSG00000256950, ST3GAL1, PALS2, THBS3, UNC13D, PIP5K1A, FCHO1, SPATA2, ENSG00000132832, FGGY, SYNAGE, UBA2, RNASEH2B, CCDC97, TOGARAM1, TK1, MRPL3, AC004241.4, ZNF37A, NR1D1, ZMYM6, LINC01694, CISD2, HNRNPCL2, TARBP2,
MAP3K7CL, LINC01192, SH2D3A, CPSF1, METAP1D, AC110048.2, CSRNP3, USPL1, UBE2L3, CLIC5, TYW3, BCAS3, VWA8-AS1, ENSG00000267110, ATXN7L3, SMARCD2, AC016027.1, HNRNPUL1, DSCR9, IL5, PCGF6, EXOSC7, COA3, ARMC9, SOX13,
Vault-3, SNORD52, AIFM3, TCAIM, PHF13, MRI1, RANBP1, SNX9, DYRK2, BAK1, SAMD8, RNU6-103P, LOC124904695, RBM45, ZNF512B, ENSG00000259367, B2M, ETV5, COLQ, SOX6, ERLIN2, PSPH, KLF13, ENSG00000237601, SYNE1,
EMSY, DPEP1, CRTAP, FPR1, IL17RD, PHPT1, ENSG00000279625, TGFBR1, LOC124900228, TPMTP3, CNIH4, SUSD1, SLC13A3, RN7SL237P, ASH2L, ENSG00000272259, PRC1-AS1, AC084809.1, EIF4G3, GRIPAP1, FAM131C, CCDC184, TFB2M, TMEM139, AC007731.3,
SLC39A1, TMEM267, RNA5SP378, COPB2, ENSG00000267375, ENSG00000279423, USP7, GGA1, MCTS2, ENSG00000249453, RTKN, ENSG00000232912, SCLY, NOP14, AL356652.1, ENSG00000278406, ENSG00000250159, SSMEM1, AURKB, LOC100130357, MPV17L2, TKT, RBL1, WBP2, GPR180,
AC002310.2, ENSG00000280211, CALM3, TRAK1, SLC25A16, LINC01043, DOLPP1, LOC100128655, MED13, ELF4, ENSG00000236527, ARID5A, POLR1F, AC063962.1, NSMF, RNU6-317P, AC002059.1, ENSG00000224289, UBR4, PLCG1, ENSG00000225446, GRIN2C, TBX19, AC026202.3, RREB1,
ACAP2, DHX33, AQP4-AS1, COL9A1, WFDC3, TRIM26, DUSP9, AC026355.2, LGALS8, C1QL4, NCAPG, RPL11P1, SUSD3, WBP4, TBX6, CIRBP-AS1, C19orf25, AL008635.1, CDC42EP4, ENSG00000269961, LINC03034, RPS18P3, CYBA, BAX, RASGRP3,
SNU13, PRIMPOL, ENSG00000270708, ENSG00000269921, ENSG00000266441, H1-5, H2BC21, RN7SL819P, MAN2A2, FNBP1, TDRKH, UCHL3, SSR1P2, CCT2, EGR1, AC008738.2, PCSK7, AC024267.5, TMEM41A, AC092162.2, ENSG00000227543, SPOP, PTP4A1, TRIB1, ITPRIPL2,
MIR570, LINC01637, PEX10, CCDC28A-AS1, DGLUCY, RAF1, QPCTL, ENSG00000248170, ZBED8L, PRKD2, CFAP68, ZAP70, KCTD3, EMC4, EXOC3L2, FAM171A2, SUGT1-DT, RN7SL371P, FLNA, ENSG00000242507, ATF4, CUL7, TMEM126A, CTNNB1, FMN1,
TOX4, CEP70, SLC16A3, ST7-AS1, PIK3CB, THRB, MBD3L1, MYO19, NOSTRIN, ENSG00000270711, AC008406.1, AC093591.2, LINC02323, ABCF2, NFKBIE, NADK2, PPARGC1B, IZUMO4, TMBIM6, AAR2, TMEM154, LONRF3, CYFIP1, SLC25A15, SLC25A11,
APC2, MRPL13, CFAP61, IDH2, TMEM105, STX16-NPEPL1, ENSG00000115239, RBMS1, TXNRD1-AS1, PAFAH2, SECTM1, LINC01126, FNDC1-IT1, RNF11, FXR1, SIAH1, FHL3, BASP1, ABLIM2, SOS1, CEP164, NKD2, ZCCHC10, PTPA, KANSL1,
TCF7L1-IT1, NFE2L1-DT, UBA52, ENSG00000271544, NSMCE1, HSF4, TIMM10, ENSG00000271849, TSEN34, MOK, AP003774.1, ANKRD46, RPL38, LOC105372295, MAST3, RAB3D, ZNF675, NCOR2, CD164, MIR7111, ENSG00000185168, ACSM3, ENSG00000258101, CASP3, ZZEF1,
RPRD1B, SMYD1, STPG1, ENSG00000270917, PRDM15, AP000640.1, FLOT1, PIGU, ENTPD1-AS1, ACSL4, QSOX1, SCUBE2, ZFAND1, LNCOC1, GRHL2, SHROOM1, IL1RAP, SLC11A2, UBE2Q1, OTUD3, ATP7B, ENSG00000272931, TRIM13, RBM23, TVP23B,
DTD1, STX4, ANGPT1, ARHGEF16, ZNF490, ZNF804A, ENO1, ENSG00000260526, LNPEP, SNX12, AC008734.2, DZANK1, CHD9NB, AL355803.1, NTRAS, MIR548AS, FBXW7, ACIN1, ZC3H7B, UBFD1, TFR2, CPNE1, PHTF1, ADD2, OAF,
HDHD3, CREB3L2-AS1, FSD1, RNU7-10P, ZBED5, FBXO48, GPR157, PCYT1A, MAGEA11, HOXB-AS4, MRPL40, CTNNA1, POLR3G, ENSG00000186543, SMIM14, CYB5R5, NIPA1, AL445490.1, RC3H1, SMIM3, FBXL15, SMCHD1, ENSG00000249545, RPL5, CCDC107,
SOX2-OT, RNU6-49P, MTFP1, CD59, MIR6089, ABCC8, CLCNKA, ZNF554, PCIF1, AL353593.1, PSMD14, EPB41L2, TMEM198B, ENSG00000235312, POLR1HASP, ST3GAL6, LGALS13, AC004825.2, CSNK1G1, LOC124900562, ARHGAP40, AL137027.1, ERLEC1, AKT3, ITPA,
MIR4664, ZC3H12D, MRPL34, SCRN1, RAC3, MYBPC2, UBE2L5, SCAF11, ATR, RPS21, NPTX1, ENSG00000236337, MRPS22, NOL10, PPP6R1, VAV3, ARHGAP27, SSBP4, FIBP, MIR5695, IGFLR1, RPL37, AL691482.3, AP4B1, SMPD1,
YAE1, TMEM69, ENSG00000267778, TTC39A, LINC02453, ENSG00000214546, ALDH16A1, ZNF764, PTMS, FNDC4, ENSG00000232756, HID1, AJUBA, ENSG00000268870, NOCT, LARP4, JAML, CUL9, AC074032.1, POLR1G, SNX15, AC004771.4, HM13-IT1, MT-TL1, TDH,
ENSG00000273249, FCGRT, RHPN1-AS1, GALNT13-AS1, ESR1, RN7SL861P, STC2, RASL11A, TRIT1, LINC01506, LINC02920, CEACAM16-AS1, MRRF, MARS1, GIRGL, XNDC1N, MEIOC, DCP1A, LAMC3, SPRYD7, ENSG00000253535, MRPS7, TACR3-AS1, ALK, PTPN12,
VHL, SHMT1, ZFYVE19, ENSG00000230182, ZNF696, ENSG00000225981, ENSG00000235669, RHEB, SYNCRIP, RPL7A, RASGRP2, DUSP10, SF3B1, FKBP15, CD99P1, RPL6P3, ZNF516, ENSG00000272195, ENSG00000244300, SUGT1, TOM1L2, AC242988.1, RCOR3, RAB2A, IL17RC,
ENSG00000280064, COQ10A, DHX40, SNRPC, LOC100128362, RNU7-18P, RNF19A, FKBP7, SGK2, GLYATL1, KCNIP2, ARFIP1, YBX3, B4GALT1, EML2, GPHN, PHGDH, PNPLA7, RPP38, RPL32P6, PALMD, ENSG00000267174, LOC124901405, WDR64, SFXN2,
ENSG00000215838, ENSG00000252284, FLII, ARPC4, RAB1A, ERN2, MIR3678, FBXL6, AC034238.2, P3H2, AL136141.1, AL136982.7, MTRF1L, ENSG00000217801, PDP1, AC008760.2, PDE4B, KANSL1L, KATNIP, GCNT2, ZDHHC14, AC005789.1, ERGIC3, SESN1, GARRE1,
ENSG00000262099, ANP32A, ENSG00000277602, TULP1, LOC105374943, KRTAP2-4, ENSG00000259788, TRPV2, TFAP2E-AS1, ZNF579, ENSG00000258881, IFI6, RUFY2, ATP6V0D2, NAT16, PSD, HOMER3, AC068675.1, STARD4, ZNF426, AL512444.1, ZNF771, KANK4, PLA2G4C, AC126177.8,
ENSG00000272677, ENSG00000197099, SMAP2, USP8, SPAG5, SETDB1, PDE7A, HEMK1, ANKS1A, CD81, RGS9, PTCH1, ENSG00000270234, BECN1, SPG11, ARHGAP26, BRK1, INTS14, GBA1, CBX2, GPR108, EFTUD2, NINJ2-AS1, NMT1, ENSG00000265008,
RPS12, FBXO22, CAPG, SKAP1, CISTR, MRPL22, SLC7A8, ENSG00000228839, STARD3NL, AAK1, ZHX2, ZNF473CR, ENSG00000237092, TUB, NYX, AP000944.1, LARP1, RNU6-1216P, SETD5, PKNOX2, ALDH3B1, TNNT3, AL451085.1, GTF3C2, ZKSCAN4,
RNA5SP89, ENSG00000259709, FBXO24, MIR152, UPK2, YWHAE, RTN4RL1, PGP, LOC105375743, ENO1P1, FKBPL, DDX1, LIMA1, RNA5SP450, USP13, SLC67A1, BCL9L, CACNA2D4, ENSG00000225558, TMEM33, ODF2, CERCAM, CTB-30L5.1, PIN4, NUDT22

Factor: CHD4 (chromodomain helicase DNA binding protein 4)
